GR 103691
Homo sapiens, Probes & Drugs

Targets (12):
- MAPT (microtubule associated protein tau): biochemical pActivity 5.6
- ADRA1A (adrenoceptor alpha 1A): biochemical pActivity 7.9
- ADRA1B (adrenoceptor alpha 1B): biochemical pActivity 7.9
- CYP1A2 (cytochrome P450 family 1 subfamily A member 2): biochemical pActivity 4.6
- CYP2C19 (cytochrome P450 family 2 subfamily C member 19): biochemical pActivity 4.8
- HTR1A (5-hydroxytryptamine receptor 1A): biochemical pActivity 8.5
- LEF: biochemical pActivity 4.9
- DRD3 (dopamine receptor D3): biochemical pActivity 9.49; cellular pActivity 9.5
- DRD2 (dopamine receptor D2): biochemical pActivity 7.4; cellular pActivity 7.4
- DRD4 (dopamine receptor D4): biochemical pActivity 7.2
- DRD1 (dopamine receptor D1): biochemical pActivity 6.4
- ADRA1D (adrenoceptor alpha 1D): biochemical pActivity 7.9
